Organism: Mus musculus
Source: MSigDB 2026.2.Mm, Mammalian Phenotype Ontology

Members (9):
- Gli3 (GLI-Kruppel family member GLI3)
- Jag2 (jagged 2)
- Gdf6 (growth differentiation factor 6)
- Tbx4 (T-box 4)
- Fign (fidgetin)
- Ccn3 (cellular communication network factor 3)
- Foxc1 (forkhead box C1)
- Zic2 (zinc finger protein of the cerebellum 2)
- Fmn1 (formin 1)

Gene list: MP_FUSED_TARSAL_BONES
anomaly of the eight bones of the instep of the paw/foot resulting in some or all the bones being joined together
Exact source: MP:0008919
